hsa-miR-5582-3p
Homo sapiens, DIANA-TarBase v9

Targets supported by qCLASH (1):
- RNF11 (ring finger protein 11)
